Increased Circulating Interleukin-12B Level MP:0008647
Mus musculus, Enrichr library MGI Mammalian Phenotype Level 4 2024

Set type: genes associated with a phenotype
Resource: http://www.informatics.jax.org/

Genes (12):
- Asah1 (N-acylsphingosine amidohydrolase 1)
- Cybb (cytochrome b-245, beta polypeptide)
- Il27 (interleukin 27)
- Irgm1 (immunity-related GTPase family M member 1)
- Nfil3 (nuclear factor, interleukin 3, regulated)
- Pip4k2c (phosphatidylinositol-5-phosphate 4-kinase, type II, gamma)
- Prdx5 (peroxiredoxin 5)
- Rubcn (RUN domain and cysteine-rich domain containing, Beclin 1-interacting protein)
- Smpdl3b (sphingomyelin phosphodiesterase, acid-like 3B)
- Stat1 (signal transducer and activator of transcription 1)
- Timd4 (T cell immunoglobulin and mucin domain containing 4)
- TNFRSF10A
